Organism: Homo sapiens
Source: GenCC gene-disease validity submissions

Genes (6):
- MECP2 (methyl-CpG binding protein 2): supportive (autosomal dominant, Orphanet) PMID:20301670
- NTNG1 (netrin G1): supportive (autosomal dominant, Orphanet) PMID:17903671
- CDKL5 (cyclin dependent kinase like 5): supportive (autosomal dominant, Orphanet) PMID:22196487 PMID:22787626
- PDLIM7 (PDZ and LIM domain 7): limited (autosomal dominant, Ambry Genetics)
- GABBR2 (gamma-aminobutyric acid type B receptor subunit 2): supportive (autosomal dominant, Orphanet) PMID:28856709
- SMC1A (structural maintenance of chromosomes 1A): supportive (autosomal dominant, Orphanet) PMID:32222533

Disease: atypical Rett syndrome
Identifier: MONDO:0017746
